# Orf virus ORF008 ankyrin repeat protein

Organism: Homo sapiens
Source: Enrichr library Virus-Host PPI P-HIPSTer 2020
Set type: human proteins that interact, or are predicted to interact, with a virus or viral protein
Resource: http://phipster.org/

Genes (568):
A6NKZ8, A8MQB9, A8MYG8, ABTB1, ABTB2, ABTB3, ACAP1, ACAP2, ACAP3, ACBD6, AGAP1, AGAP11, AGAP2, AGAP3, AGAP4, AGAP5, AGAP6, AGAP7P, AKT1, AKT3, ANK1, ANK2, ANK3, ANKAR, ANKDD1A,
ANKDD1B, ANKEF1, ANKFN1, ANKFY1, ANKHD1, ANKIB1, ANKK1, ANKLE1, ANKLE2, ANKMY1, ANKMY2, ANKRA2, ANKRD1, ANKRD10, ANKRD11, ANKRD12, ANKRD13A, ANKRD13B, ANKRD13C, ANKRD16, ANKRD17, ANKRD18A, ANKRD18B, ANKRD19P, ANKRD2,
ANKRD20A1, ANKRD20A2P, ANKRD20A3P, ANKRD20A4P, ANKRD20A5P, ANKRD20A8P, ANKRD22, ANKRD23, ANKRD24, ANKRD26, ANKRD26P1, ANKRD27, ANKRD28, ANKRD29, ANKRD30A, ANKRD30B, ANKRD30BL, ANKRD31, ANKRD33, ANKRD33B, ANKRD34A, ANKRD34B, ANKRD34C, ANKRD35, ANKRD36,
ANKRD36B, ANKRD36C, ANKRD37, ANKRD39, ANKRD40, ANKRD42, ANKRD44, ANKRD45, ANKRD46, ANKRD49, ANKRD50, ANKRD52, ANKRD53, ANKRD54, ANKRD55, ANKRD6, ANKRD60, ANKRD61, ANKRD62, ANKRD63, ANKRD65, ANKRD66, ANKRD7, ANKRD9, ANKS1A,
ANKS1B, ANKS3, ANKS4B, ANKS6, ANKZF1, APP, ARHGEF28, ASAP1, ASAP2, ASAP3, ASB1, ASB10, ASB11, ASB12, ASB13, ASB14, ASB15, ASB16, ASB18, ASB2, ASB3, ASB4, ASB5, ASB6, ASB7,
ASB8, ASB9, ASPG, ASZ1, AURKA, BAG3, BANK1, BARD1, BCL3, BCOR, BCORL1, BRCA1, BRSK1, BUB1B, CAMK2B, CAMKK1, CAMTA1, CAMTA2, CAPZA1, CAPZA2, CASKIN1, CASKIN2, CASP1, CASP10, CASP12,
CASP14, CASP2, CASP3, CASP4, CASP5, CASP7, CASP8, CASP9, CBL, CCDC144A, CCDC144BP, CCDC144CP, CCDC87, CDK1, CDK10, CDK11A, CDK11B, CDK15, CDK17, CDK2, CDK20, CDK4, CDK5, CDK6, CDK8,
CDK9, CDKL1, CDKL5, CDKN2A, CDKN2B, CDKN2C, CDKN2D, CHFR, CHUK, CILK1, CLIP3, CLIP4, CLK1, CLK2, CLK4, CLPB, CSNK1A1, CSNK1D, CSNK1E, CSNK2A1, CSNK2A2, CSNK2A3, CTNNB1, CTTNBP2, CUL3,
DAPK1, DAPK3, DCLK3, DDR2, DGKI, DGKZ, DYRK1A, DYRK2, DZANK1, EGFR, EHF, EHMT1, EHMT2, ELK3, ELK4, EP300, EPHA4, EPHA5, ERBB2, ERBB3, ERBB4, ERF, ESPN, ESPNL, ESR1,
ETS1, ETS2, ETV1, ETV4, ETV5, EZR, FANK1, FEM1A, FEM1B, FEM1C, FEV, FHL2, FN1, FYN, GABBR1, GABPA, GABPB1, GABPB2, GATA6, GIT1, GIT2, GLS, GLS2, GPANK1, GRB2,
GRK2, GRK4, GRK5, GSK3A, GSK3B, HACE1, HECTD1, HIPK2, HIPK3, HIPK4, HSPA4, HSPA5, HSPA8, IBTK, IGF1R, IKBKB, IKBKE, ILK, INSR, INVS, IRAK1, IRAK2, ISG15, ISL1, JAK3,
KALRN, KANK1, KANK2, KANK3, KANK4, KIDINS220, KRIT1, LATS1, LATS2, LHX8, LIMD1, LIMS2, LMCD1, LMTK3, LNX1, LRRK1, LRRK2, MAK, MAP2K5, MAP3K1, MAP3K11, MAP3K12, MAP3K13, MAP3K4, MAP3K5,
MAP3K6, MAP3K7, MAP3K8, MAP4K1, MAP4K2, MAP4K3, MAP4K5, MAPK1, MAPK10, MAPK11, MAPK12, MAPK13, MAPK14, MAPK15, MAPK3, MAPK4, MAPK6, MAPK7, MAPK8, MARK3, MARK4, MAST3, MAST4, MASTL, MELK,
MIB1, MIB2, MID1, MINK1, MOK, MOS, MPHOSPH8, MSN, MTPN, MYO16, MYO3B, NEDD8, NEK10, NEK2, NEK3, NEK4, NEK6, NFAT5, NFATC3, NFKB1, NFKB2, NFKBIA, NFKBIB, NFKBID, NFKBIE,
NFKBIL1, NFKBIZ, NLK, NOTCH1, NOTCH2, NOTCH3, NOTCH4, NRARP, NSF, NUAK1, NUDT12, OBI1, OSBPL1A, OSTF1, OTC, OXSR1, PAK1, PAK2, PAK3, PCGF6, PDPK1, PDPK2P, PHKG1, PHKG2, PIK3AP1,
PLA2G6, PLEC, PLK1, PLK3, PML, PNCK, POLR1G, POTEA, POTEB, POTEB2, POTEC, POTED, POTEE, POTEF, POTEG, POTEH, POTEI, POTEJ, POTEM, PPP1CA, PPP1CB, PPP1CC, PPP1R12A, PPP1R12B, PPP1R12C,
PPP1R13B, PPP1R13L, PPP1R16A, PPP1R16B, PPP1R27, PPP2CA, PRICKLE1, PRICKLE2, PRKAA1, PRKACA, PRKACB, PRKACG, PRKCA, PRKCB, PRKCD, PRKCE, PRKCH, PRKCI, PRKD1, PRKX, PRKY, PRPF19, PSKH1, PSKH2, PSMC1,
PSMD1, PSMD10, PTK6, PXN, Q5SRD3, Q5T2P9, RAB23, RAD23B, RAF1, RAG1, RAI14, RAP2C, RBBP6, RBPJ, RBX1, REL, RELA, RELB, RFXANK, RIPK1, RIPK2, RIPK3, RIPK4, RNASEL, RNF113B,
RNF135, RNF138, RNF40, RNF5, ROS1, RPL24, RPS3, RPS6KA1, RPS6KA4, RPS6KA6, RPS6KB1, RSKR, SBK2, SCYL2, SFN, SGK1, SHANK1, SHANK3, SIK1, SLF1, SNCAIP, SOWAHA, SOWAHB, SOWAHC, SOWAHD,
SPIC, SRC, SRMS, SRPK2, STAT1, STAT3, STK17B, STK24, STK25, STK3, STK32B, STK36, STK38L, STK4, STK40, STKLD1, STRADA, SUMO1, SUMO2, TADA2A, TANC1, TANC2, TEX14, TLK2, TNIK,
TNKS, TNKS2, TNNI3K, TONSL, TP53, TP53BP2, TRAF3, TRANK1, TRIB1, TRIB3, TRIM10, TRIM28, TRIM5, TRIM62, TRPA1, TRPC1, TRPC4, TRPC5, TRPC6, TRPC7, TRPV1, TRPV2, TRPV3, TRPV4, TRPV5,
TRPV6, TSSK1B, TSSK2, TSSK4, TSSK6, TTK, TUBA1A, TUBA1B, TUBA1C, TUBA3C, TUBA3E, TUBA4A, TUBA4B, TUBA8, TUBB, TUBB1, TUBB2A, TUBB2B, TUBB3, TUBB4A, TUBB4B, TUBB6, TUBB8, TUBD1, TUBG1,
TUBG2, UACA, UBC, UBD, USH1G, VAMP7, VCAM1, WTIP, YWHAB, YWHAE, YWHAG, YWHAH, YWHAQ, YWHAZ, ZDHHC13, ZDHHC17, ZNHIT1, ZYX
